rno-miR-196c-3p
Rattus norvegicus, miRDB v6.0

Method: targets predicted by MirTarget, scored from 50 to 100; a score above 80 is most likely real

Predicted targets, score 80 to 90 (66):
Dnajc10, Bpnt1, Ets2, Rprd1a, Suv39h1, Pom121l2, Prpf8, Tmem168, Nploc4, Sp4, Mafb, Smad7, Sh3bgrl, Fgf13, Med28, Colec12, Pigy, Tnks, Ralbp1, Ankrd40, Lum, Sertad3, Ppp4r3a, Gab1, Sox7,
Rhob, Olfm1, Cytip, Dsn1, Rinl, Eif1b, G0s2, Cnot6l, Fbxw9, Klhl31, Zbtb44, Xpo6, Atxn1, Abraxas2, Septin7, Hif1a, Nckap5l, Wnt3, Pcdh9, Tshz3, Tnrc6b, Sall1, Hoxd9, C5h1orf94, Klf6,
Rcor1, Hspa2, Pfdn2, Rab27a, Tbl1xr1, Stat3, Hbegf, Gpbp1l1, Atmin, Clca2, Plekhb2, Srsf7, Cpsf6, Mecom, Crebzf, Atp2b2

Predicted targets, score 90 to 100 (56):
Cd177l2, Elk4, Camsap2, Pagr1, Tmem150b, Ncoa5, Golph3, Epb42, Foxe1, Tle4, Fyttd1, Nox1, Sh2b1, Ube3a, Ccdc62, Acot2, Hmgb1-ps33, Nlk, Fuca2, Dapk2, Aff4, Phf8, Sdr16c5, Foxc2, Jmjd1c,
Nck2, Snx27, Zfp410, Srebf2, Ugcg, Myod1, Mllt3, Chrnb1, Gpkow, Grm6, Plscr2, Pum2, Ensa, Pip4p2, Styxl1, Ccnt2, Piwil4, Rpusd2, Jag1, Stam, Klhl9, Brd4, Zkscan8, Lep, Bbs10,
Dcun1d4, Nexmif, Pdik1l, Fzd6, Arap2, Wdr44

Transcript models since retired from RefSeq, score 80 or more (2):
NM_001107095 NM_001108631
